microRNA set: Idiopathic Asthenospermia
Species: Homo sapiens
Database: miEAA, HMDD precursor

microRNAs (2):
- hsa-mir-122
- hsa-mir-141
